Organism: Sus scrofa
Source: Gene Ontology annotations
Aspect: cellular component
Evidence codes: IEA electronic annotation

Genes annotated directly (3):
- DAB2IP (DAB2 interacting protein): located in, IEA
- LRRC4B (leucine rich repeat containing 4B): located in, IEA
- NFIB (nuclear factor I B): located in, IEA

GO term: cerebellar mossy fiber
An axon arising from cerebellar projecting cells in the cochlea, vestibular nuclei, spinal cord, reticular formation, cerebellar nuclei and basilar pontine nuclei. Mossy fibers enter through all three cerebellar peduncles and send collaterals to the deep cerebellar nuclei, then branch in the white matter and terminate in the granule cell layer. Through this branching, a given mossy fiber can innervate several folia. Mossy fibers synapse on granule cells. The synaptic contacts are made at enlargements along the length of the mossy fiber called mossy fiber rosettes. The enlargements of the rosettes give the axons a mossy-looking appearance in Golgi stained preparations.
Identifier: GO:0044300
Synonyms: cerebellar mossy fibre
Parent terms: is a axon
